GO term: stearoyl-CoA 9-desaturase activity
Species: Canis lupus familiaris
Database: Gene Ontology annotations
Description: Catalysis of the reaction: 2 Fe(II)-[cytochrome b5] + 2 H+ + O2 + octadecanoyl-CoA = (9Z)-octadecenoyl-CoA + 2 Fe(III)-[cytochrome b5] + 2 H2O.
Identifier: GO:0004768
Parent terms: is a acyl-CoA desaturase activity
Aspect: molecular function
Evidence codes: IBA biological aspect of ancestor; IEA electronic annotation

Genes annotated directly (3):
- SCD (stearoyl-CoA desaturase): enables, IEA
- FADS2 (fatty acid desaturase 2): enables, IEA
- SCD5 (stearoyl-CoA desaturase 5): enables, IBA; IEA
